# protein aggregate center

Organism: Candida dubliniensis CD36
Source: Gene Ontology annotations
Aspect: cellular component
Evidence codes: IEA electronic annotation

Reversible aggregate of misfolded proteins and chaperones formed to shield thermosensitive proteins from degradation until conditions allow disaggregation and refolding.

Genes annotated directly: located in, IEA (14):
SIS1 HSP90 SSA2 SSZ1 PTP3 NRP1 GBP2 CD36_61570 RHO1 ZUO1 HSP104 SSB1 YDJ1 URA3

Identifier: GO:0140453
Synonyms: protein aggregate centre
Parent terms: is a intracellular membraneless organelle
